Organism: Homo sapiens
Source: GTRD 20.06 (part 1 of 12)
Method: at least one ChIP-seq meta-cluster of the factor in the promoter, -1000 to +100 bp from the transcription start site

Bound genes (30765):
AC132872.3, LINC01233, KCNN3, COLGALT2, ARHGEF18, PSMD10, ENSG00000250771, AC121761.2, DNAAF2, SNRNP70, DIRC3, ENSG00000239969, CCDC102B, DDX19A-DT, ENSG00000237584, ENSG00000235525, RNU7-181P, CSDE1, RN7SL719P, ENSG00000254010, ENSG00000258999, DGLUCY, AL121612.1, UBE2K, ENSG00000265982,
RDX, PQBP1, KIAA0513, YY1AP1, GUCY1B2, CSE1L-DT, ENSG00000215057, ENSG00000169253, BX284668.6, ENSG00000279673, LRRC74B, DPY19L2, KIRREL3-AS3, ENSG00000254140, SLC25A32, IRX2, C6orf89, CXCL13, ENSG00000243304, ENSG00000224888, LOC124902477, ENSG00000226965, ENSG00000205464, ENSG00000266501, MIR155HG,
RRM1, AC010719.1, NIN, DMTF1-AS1, TRIM36, SLC2A3, EHD4, ENSG00000230530, ENSG00000267385, CDK5R1, ENSG00000273189, ADSS2, AC012506.2, LINC02202, AC083843.2, ACAD8, HSPG2, RBCK1, MIR4727, GALNT12, SKIC3, LOXHD1, ENSG00000236054, PARD6G-AS1, RNU6-67P,
AL357078.1, ENSG00000267019, RNU7-60P, ENSG00000177776, ENSG00000261472, SST, AC005224.2, LYRM2, MIR3613, SRP68, RN7SL850P, RNU6-780P, PRH1-PRR4, ENSG00000283620, MIR4536-2, SLC35F3, AC108051.1, GTF2IRD1P1, GPAT3, GTPBP3, CHAMP1, AL138762.1, IGFBP7-AS1, ENSG00000225850, PAQR5-DT,
ENSG00000278999, LINC01495, MT-ND5, AC105935.1, PDAP1, TCP11, ANKRD20A18P, MIR5093, EPC1, ENSG00000243810, RBMXL3, TREML4, SEC24B, GSTK1, MYOF, ENSG00000224547, RNA5SP434, LOC124906147, ENSG00000200783, LINC00885, MESP2, ENSG00000277041, CDK6-AS1, AQP12B, GNRHR2,
ETFA, DNM2, KRT18P13, ENSG00000259592, RPH3A, STX17, SNRNP40, VPS51P1, ACVR1, NBDY, CNIH1, METTL13, INO80, ENSG00000242411, WDR53, ABHD11, ENSG00000188002, ENSG00000257179, PWWP3B, PIK3R3, SH3PXD2B, ZNF165, CFAP53, ENSG00000242073, NUDT13,
TTC31, EXOSC10, ENSG00000239254, OPHN1, AL133255.1, ENSG00000244153, ENSG00000233108, PPP1R12B, CCDC136, ZNF621, ENSG00000263963, AL136361.1, IGKV1-8, IDUA, RNA5SP519, ITGA7, PTPRT, PI4K2A, AASDHPPT, COX5A, NUP160, SYT3, CTNNB1, FASTKD1, SSBP1,
APRG1, BCAP31P1, AC135782.3, AJM1, ENSG00000238279, ENSG00000232503, AC016831.1, SNORA48, WBP2, MIR3936, NAIF1, SGSM1, CIMAP2, LINC01605, ENSG00000181819, DRG2, CIMIP2B, RPL26L1-AS1, ACO2, SLC25A26, CRYM, TMCC1-DT, CD99, ENSG00000256917, SNRPG,
HAS2, CARS1, SLC35E4, MARCHF8, VXN, ENSG00000254680, ITPK1, GALNT6, MICB, KCNK6, ACAD9, DNAAF19, DHRS7, PHGDH, AC010547.2, MS4A10, PSENEN, INPP5A, ENSG00000172014, ZNF780A, AC008115.4, SEMA3D, LHFPL6, RPS13P2, MSH3,
KRT89P, ZNF383, IL21R, EIF2AP3, ENSG00000213604, CCL26, ENSG00000272259, ENSG00000251680, ENSG00000231980, DCLRE1C, MBOAT7, SOX21-AS1, B9D2, AC078850.2, NCBP2AS2, RNA5SP30, LINC03051, BRD7P2, USP1, ENSG00000267426, MIR5695, AKAP3, BX640514.1, ENSG00000234142, AC009831.1,
TRBV6-5, LINC01574, FTLP13, RILPL2, AC025810.1, LCN9, SERPINI1, FBXO44, ZHX3, ENSG00000273234, AC093821.1, KALRN, ENSG00000265415, IL20RB, AC092119.3, LINC02983, CALD1, CBLL1-AS1, TRIM5, CENPB, OCIAD2, TRGV3, ENSG00000269646, OXT, C10orf88B,
C7orf33, ENSG00000234398, RASSF10, TMEM121, FBXO38, HTR3E-AS1, SLC25A40, HELZ, SNORD12B, RFX5, ENSG00000122043, PSMD4, ELOB, AL445190.1, AC026401.3, SNORA3A, SMC6, IKZF4, CHN2, CCR5, C17orf67, RPL23AP52, OTOF, GNPAT, ZNF391,
RPS3AP32, TMOD3, SRSF10, ZSCAN10, RNU6-53P, HOXB1, CASC11, TPM3P9, POLB, FZD6, AC003988.1, OR6C1, TIAM1-AS1, BARX1-DT, SFPQ, KLRC4, FKBP9, ENSG00000259963, DZIP3, ENSG00000228432, ITPR3, MSH5, RNU6-894P, DDX11, ENSG00000233751,
AL807752.2, NMD3, ENSG00000269968, ENSG00000260031, MIR4705, ENSG00000234169, ENSG00000234607, AC106864.1, IGFN1, EPCIP, SLC35H1, MAP7D1, PLCXD2, ENSG00000242198, CHMP1B, GGT1, SRGAP2B, ENSG00000257345, KRTCAP3, DBNDD1, SLC16A11, ENSG00000267760, ENSG00000236540, TMED9, HMGN2,
ENSG00000234811, ENSG00000232185, GMPS, NODAL, PTRHD1, KIF27, ENSG00000214145, RNU6-1154P, ENSG00000233008, MYLIP, ETF1, CYTIP, KIF2A, AC104123.1, AC120498.8, MRAP2, ENSG00000267120, ENSG00000272170, TIGD6, USP34-DT, ENSG00000232799, ENSG00000261635, CYP2R1, ENSG00000226342, AP1M2,
TMEM161A, NEK2, ILF3-DT, AC008443.4, ALX3, NBPF26, ABCA2, SPIN2B, CCDC13-AS2, PCBP4, FAM228B, IL11, MIR4434, PAPOLB, BUB1, TRIM61, BAZ1A, ENSG00000169093, CATIP-AS1, C22orf15, RN7SL344P, PGGHG, ENSG00000237323, PLS3-AS1, RPSAP18,
NOX4, RAB15, ENSG00000239445, LOC124900562, HRH2, ENSG00000260209, FPR2, RN7SL832P, MIR4706, NFU1, AC069503.3, ENSG00000232750, AC068389.2, SLC7A11-AS1, MAP2K5-DT, MIR6081, WWTR1-AS1, PELI2, AC067960.1, CNNM4, COX5B, RN7SL497P, ENSG00000280340, MIR3177, HNRNPU,
LINC02532, MRPL43, ENSG00000226564, ENSG00000263620, MIR6892, LRR1, ENSG00000280245, SAP30-DT, AC061975.1, ENSG00000279326, MIR6790, ANKRD42, LOC101928844, PRR5, SMPD4BP, SCML1, RNU6-58P, ENSG00000224436, AGK, HELLS, RPL6P4, CLHC1, AC007563.2, AC018653.3, MACROH2A2,
RNY3P7, ENSG00000254441, PLEKHF2, LIN7A, CSPG4, COPS8-DT, ENSG00000259467, H2AC2P, ENSG00000219280, GUF1, GALE, RNU6-1018P, AP000894.3, EVA1B, ARMCX1, LOC105372165, GCM2, GBP2, SELENOP, ENSG00000178660, ENSG00000229068, PATL1-DT, AC123905.1, EPS8L3, HSPA5P1,
LRFN4, VTRNA2-2P, TPPP, KRT8P3, TERF1, ENSG00000279033, MIR3195, ZBTB47, ENSG00000215067, SF3A1, AK3P4, ZNF155, H3C13, ENSG00000265342, LZTS3, SBDS, RPL5P14, BFSP2, AC109322.1, USP7, ADAMTSL2, FLT3, PCGF1, ENSG00000215893, RPL7AP60,
MIR8066, ENSG00000279617, DISP2, TPT1P5, DGAT1, ENSG00000275038, ENSG00000281825, ZFAND3, GTF3C2-AS1, C7orf57, PLAC9, SCGB2A1, VCPIP1, QPCT, BX539320.1, GAS6-DT, ENSG00000268400, C9, TMEM52B, NAALAD2, EIF3K, CARTPT, ENSG00000218175, GNB1L, PSG2,
ZRANB2, ADAMTS7P1, DOLPP1, C10orf105, ENSG00000270673, CDK19, TPP2, LRGUK, IL17RB, LOC103344931, MIR595, ENSG00000250979, ENSG00000232999, LOC124904769, FAM185A, GATA4, SCAP, TSN, RNF44, GRK3-AS1, H1-4, CROCCP3, SUPV3L1, ENSG00000235701, MTHFD1L,
PATL2, IER3IP1, PABIR2, CASKIN2, OR7E4P, CDKN1A, ARSB, RFT1, AP001790.1, ZNF454, OR10AH1P, MIR4703, HCP5, NUDT4, ENSG00000256708, RNVU1-2A, LINC01807, PCNX4, ENSG00000273244, KCNQ5-AS1, ASAH1, MTFR1, ENSG00000276189, MIDEAS, CKAP2L,
TACR1, ENSG00000269243, IL4R, AC093734.1, CUL4B, ENSG00000248564, ENSG00000280836, ENSG00000225857, NKRF, ENSG00000215237, OPRM1, ENSG00000215105, LOC100419774, LINC00229, ENSG00000275693, MVD, GPN1, ENSG00000271109, AC018814.1, SNHG5, RIF1, PRKAR1A, BTF3, FMR1-AS1, MYO9B,
PCCB, ENSG00000251276, DNHD1, LINC02475, ADAMTS19, TRIM44, TTLL11-IT1, ENSG00000258675, RPS6KC1, CNIH2, ACTG1P19, RN7SL33P, AC004156.1, SNORD89, CBX6, SYS1, SUGCT-AS1, PLXND1, ENSG00000224579, MIR223HG, GPX5, ANK2-AS1, ENSG00000258427, ENSG00000215023, AL035701.1,
WDR97, AC087277.2, LSM11, BAZ2B, PIP4K2C, CLPTM1L, LINC00896, LYZL6, ENSG00000260664, SCYL3, AL357127.1, MIR331, PPP1R2B, ARHGAP5, IGSF6, ENSG00000260302, LOC100996792, ENSG00000228525, FAM86B2-DT, AC079305.1, CFAP74, C21orf91, RBM33-DT, MIR3661, MAP4K4,
ENSG00000233033, NF1, ENSG00000236347, LINC02112, ENSG00000253218, AL049541.1, BAZ2A, ATP5MFP1, ENSG00000257043, TBCA, ENSG00000223650, MIR657, DIAPH3, TCTN1, VIM2P, MIR6079, SCG5-AS1, ENSG00000230084, TMEM92-AS1, ENSG00000234016, TLDC2, EXOSC8P1, ENSG00000225098, PCDHGA7, EIF2S2,
STYXL1, CBX3P2, RNU6ATAC32P, SNORA22, NUP93-DT, ZDHHC4P1, KXD1, AC021739.5, COL11A1, RNU6-796P, C6orf47, AL592431.1, MIR924HG, AL121906.1, STX7, MSH4, CD19, MIR4663, SCAMP1-AS1, FGF22, AC010503.1, AC013356.4, ENSG00000225297, IRS4, ENSG00000260874,
ENSG00000259060, ENSG00000203435, AC015726.1, AL391863.2, PRKD3-DT, SLC4A5, TRBV5-3, TRAJ36, AC093496.1, ASPHD2, DEPDC4, RNU6-951P, BEND3, STXBP2, EEF1AKMT2, LOC105369911, P2RX6, GALNT8, SCARA3, TNFRSF10C, RNU5A-1, MTMR8, IL18, SLK, OR7A1P,
MMP24OS, SNORC, FAM221A, ENSG00000250244, ENSG00000255093, CPEB3, ENSG00000261437, PSMB4, AL049833.2, RN7SL165P, CKAP2LP1, ENSG00000167807, ENSG00000237920, ATP10B, ENSG00000276528, DIS3L-AS1, Z95114.4, ENSG00000184414, MIR4515, ENSG00000253364, AC093627.3, ENSG00000274322, ENSG00000230571, AC242842.1, ATP8B3,
GRB2, SLC12A7, LHX1-DT, ENSG00000258012, CDK2AP2, H2BC2P, PLA2G2E, ENSG00000255463, ALG1L2, ENSG00000225971, GFRA3, ABCA6, ENSG00000162840, LAMC1, HDAC4-AS1, ZBTB26, ENSG00000226121, AC005342.1, HVCN1, OPN1LW, UGT1A1, LOC100130748, KCTD6, ENSG00000232791, VSTM2A,
LINC02868, ENSG00000279239, ENSG00000249311, SRD5A1, ENSG00000240063, SYNCRIPP1, ENSG00000273129, DUX4L18, LOC105371789, RCOR1, AC253536.6, IRF2BPL, SPECC1P2, CPB1, PAX4, GSS, SAYSD1, BRCA2, ENSG00000260657, ENSG00000250654, USP41P, APC2, CFAP57, PTH2, FJX1,
ACKR1, DNAJC2, SRPK2P1, NRBP1, ZNF354B, GPS1, ENSG00000176243, SLC22A14, ENSG00000258256, BIN3, ZFR2, AKT1S1, TOMM20, FNDC4, ENSG00000223825, H2AC15, PFKL, ENSG00000257680, PLCXD3, ENSG00000279993, ENSG00000257839, ENSG00000223774, MFSD6L, ACCS, LOC102724594,
ZIC5, AC008406.3, RNF114, CPB2-AS1, ATP13A1, MICOS10, ENSG00000177738, HILPDA, ACR, ENSG00000248717, TRIM16, DPH6-DT, ANKZF1, CCDC148, PSD, CYP27A1, SLC11A1, TMEM120B, LOC100506271, CFAP100, TM2D2, AP000302.1, AC012150.1, AC012178.1, NUDT5,
ENSG00000270957, ENSG00000256925, SOCS4, RNU6-883P, AZI2, AC007849.1, ATF5, PTPRG, CNOT7, ZAR1L, SLC6A9, YWHAZ, CAP2P1, CRIP2, CCDC116, CFAP144P1, AL139287.1, ENSG00000240477, ENSG00000250705, WDR11-DT, PRKAB1-AS1, DBH, PIK3R5-DT, ENSG00000224807, HSP90AB1,
ENSG00000279407, ENSG00000258086, ARL2-SNX15, CAMKMT, FGFR1, ENSG00000255568, MPRIP, RANBP9, CREBBP, APOOL, AC132217.1, IBA57, LOC124909496, CCDC3, CAMK1D, ENSG00000183674, AL139288.1, CCL25, ENSG00000267952, RN7SL764P, MCM3, FOXD2, FBXL3, ENSG00000253665, ENSG00000252410,
DISP1, KRT4, NDUFV3, ENSG00000267059, AL158166.1, CCR10, DEPTOR, ENSG00000280131, RNU6-710P, STYXL2, ENSG00000241529, BTG2-DT, C2orf15, SCARNA11, ENSG00000248457, ENSG00000237274, IWS1, ENSG00000237874, GPC1, ENSG00000259334, KRT18P52, PDGFB, ENSG00000250277, PHF13, VLDLR-AS1,
ENSG00000227755, AP000911.1, WFDC12, ENSG00000267475, MIR4638, AC118658.1, TMEM272, ENDOU, RAB30-DT, ENSG00000227702, WDR72, ENSG00000249516, ENSG00000235454, SPATA1, CCDC190, ENSG00000173366, ATP5MK, CITED4, LOC105371559, AC087664.1, TNRC6B, OFD1, DBF4B, LOC124900224, LINC00850,
ZNF598, MARCHF10-DT, CHPT1, AC090617.1, MIR6720, ENSG00000245768, ADPRHL1, LINC01003, ZNF467, MIR5694, ENSG00000223691, WFDC10B, ENSG00000280446, VDR, GRM5, PARD6A, ZRSR2P1, AC023034.1, TRBV7-5, ELP4, MIR34C, LRRN4, ENSG00000237138, RDM1P5, AL121580.1,
RPL21P2, ENSG00000260776, RHBDD3, RAVER1, RNA5S6, ZNF785, CORO6, NELFE, CZIB-DT, GEMIN4, ENSG00000264589, SAR1A, LINC01376, ENSG00000236616, AC069307.1, AC134312.2, MIR149, TMEM69, ENSG00000238049, AGPAT3, GOT2P3, RNU6-369P, SLC29A3, LINC00486, CCT8,
TSHZ3, ENSG00000261349, H2AZ2, CCDC142, ENSG00000224309, AP1G1, ENSG00000270411, YPEL3, LINC00690, ENSG00000240869, ENSG00000239332, EIF4EBP1, LMBRD2, ENSG00000250692, AL442128.2, ZFP69B, C7orf25, KLHL30, PARP3, IGLV3-12, USP6NL-AS1, TOLLIP, ENSG00000224430, PALM2AKAP2, AC083906.3,
PPP4C, MTRF1, HSPA14, ENDOG, CYP3A5, AIM2, COIL, RNU6-1327P, ZNF195, GTF3C5, FBXO4, AC087235.2, POLR3E, LOC124900208, MRPS6P1, GDF9, ENSG00000266441, CEP44, ENSG00000186493, ENSG00000277129, SLC25A5P5, PXN, AGPS, ENSG00000224448, PGM5-AS1,
HES7, FRG1FP, ZFP30, STYX, AC245128.3, NR4A1AS, RAB1B, ACSF2, AC005480.1, LACTB, WHR1, LINC01875, ATAD3C, RNU7-116P, RTF2, NFXL1, TRIM59-IFT80, SEC63P2, MMP3, SORBS2, SPP1, SREK1IP1, RBP1, SNORD115-12, AC114730.1,
NEU4, NEU1, AC006026.3, SMIM21, ENSG00000267340, CFAP69, RNU6-1237P, RN7SL860P, AC008079.1, ZIM2-AS1, ADAD1, SLC8A2, TLE2, LEF1-AS1, TADA2A, BRI3P2, WIPF1, PRXL2B, RIC3, ENSG00000228687, FAM53A, GLE1, MRGPRX7P, NXN, RNU6-386P,
VEPH1, CLVS1, OPTC, RNU6-1152P, AL031848.1, PPIAP10, OR10K1, AC008440.3, ZNF346, AL008726.1, SERTM1, ZKSCAN5, SIRAL1, UPK3A, KLRG2, COPS8, NRF1, TAF1, ICAM3, KDM6A, ENSG00000221961, THAP9-AS1, RBM45, FAM114A2, PRPS2,
MSR1, PHOX2B-AS1, LOC124904441, AC034102.4, WDR1, UQCRH, PRKCI, CCN1, ARL17A, ENSG00000254780, TSHZ1, ENSG00000235410, C4orf46, CROCC2, AC134682.1, TANAR, ACAP3, ENSG00000254854, DUSP11, HMGB3P16, ENSG00000279257, ENSG00000270412, ZNF677, ARG1, ENSG00000256721,
RNF168, LCE1E, AC009558.1, AATF, AC103724.3, MAOB, PIERCE1, PSMC6, ENSG00000262678, MIR130AHG, ENSG00000248235, SAA2-SAA4, SLC8A1, DNAJC18, LAMA3, ENSG00000232057, AC008403.3, ZDHHC7, AC026471.5, GADD45G, PPTC7, FLII, SEC14L2, ENSG00000259251, CD300E,
CLN6, AC026202.2, ENSG00000267375, AC026765.2, ENSG00000280104, XRN2, ARMH1, NPY, RIOX2, GLIS2, AC145285.2, IL40, F11-AS1, NCOA5LP, WDR17, AC243830.3, AL359711.2, TMEM30A-DT, PARD3B, KPNB1, ENSG00000232098, TMEM132D-AS1, ENSG00000236928, AC114271.1, CASP4,
CAMSAP2, MIR4435-2HG, TAPBPL, KDSR, ENSG00000260233, NSD3, HPS6, NFKBIL1, TMEM250, MIR1284, ZBED5, ENSG00000274167, TBL3, ENSG00000234200, ENSG00000266929, CA10, ADCY6, RPL23, ENSG00000279799, ENSG00000280354, NARF, LINC00620, LCE1C, PCYT1A, ENSG00000279656,
SEC11A, RAC1P7, ENSG00000249410, MIR3914-1, TDH-AS1, RNU6-282P, ENSG00000275121, AC015967.1, ENSG00000274520, ENSG00000261761, CLMB, LMBRD1, TEX54, GPR19, HDAC8, AL359502.1, PNPLA2, ENSG00000250249, MAMDC2, METTL16, SLC16A14, ENSG00000241411, CHRNB2, AC106795.3, TACO1,
CABCOCO1, AL451085.1, TCIM, KCND3, SMARCD1, PSMD6, ENSG00000234338, CYBA, RNASE4, MOB1B, AC007834.1, ENSG00000246982, ENSG00000261029, HSD52, ZNF767P, ENSG00000255919, ZNF141, AC111182.1, CFAP77, ENSG00000276919, LOC105372990, ENSG00000254481, STAP2, PDXDC1, LINC02377,
FAM157A, AL023806.2, ENSG00000145979, POLR3G, ENSG00000259753, RNF13, KRT5, ENSG00000255159, AL137856.1, ENSG00000256589, SLC22A7, SUOX, WDCP, HNRNPL, C3, WRNIP1, AC018552.2, ENSG00000266149, ENSG00000231436, FRMD8, CAAP1, ENSG00000255166, TRPC4AP, C20orf96, HCN1,
ENSG00000263013, ENSG00000229060, SLC47A2, TSNAX-DISC1, PRECSIT, UBE2Q2P2, AC103739.1, CD24P5, ENSG00000226819, DGKK, INTS11, NQO2, TNFRSF21, ENSG00000257230, ENSG00000283187, FOXE1, AL031687.1, ENSG00000213045, LOC100533852, MAP2K4P1, RPIA, KCNN4, AC092068.3, ENSG00000270890, CAMTA1,
ENSG00000228044, THOP1, MIR211, ARID3C, NECAB1, ARL17B, GNAQ, ENSG00000231123, TRAF2, TRERF1, BNIP2, ENSG00000272741, ENSG00000213078, RNA5SP466, KRTAP2-3, RNU6-7, ACOX1, HAL, SARDH, ZDHHC21, ENSG00000235113, GDF11, INMT-MINDY4, MMRN1, SPRY3,
RPL22L1, ENSG00000233975, ARHGEF10, NUDCD2, AC008060.4, NDUFB4P1, HNRNPA3P7, PTPRN, DNAI2, ELK4, ENSG00000249486, MESTIT1, GTF2IP5, ENSG00000255875, CDK5RAP1, GABRE, MRPL22, SNAI1, TLE4, RAP2A, ST8SIA2, TZMP1, LINC01354, UBAC2, RSL24D1P3,
EYA3, ENSG00000226200, ENSG00000178636, OR4F13P, AC012467.2, PIPOX, RPSAP4, RNA5SP94, ENSG00000257327, PAQR3, LRIG2, PRDM6, RABIF, RPAP3, LINC02026, TOM1L2, ENSG00000251439, PPFIBP2, PLCL2, LOC645266, PLEKHH1, AC007785.1, LINC01567, STMN3, PI4K2B,
GATAD2B, CD79B, ZSWIM3, GPATCH8, ENSG00000274503, HOXB-AS1, ENSG00000213430, CSTF1, KCTD8, YAE1, AL162412.1, CYP4B1, ENSG00000254816, C1QL4, DNAH5, GTF2F2, PRKACB, ENSG00000281873, ENSG00000275069, MCU, FOSL2, ADAMTSL5, APOBEC3G, AC138028.3, KIT,
RNU6-230P, RPS7, ZNF85, AC022144.1, RND3, RDH11, LINC02733, ENSG00000225347, PBX4, ZNF586, FAAH, hsa-mir-423, ENSG00000267740, ENSG00000251188, PEAK1, KDELR2, SLC16A10, ENSG00000228897, ENSG00000236255, ENSG00000203761, SC5D, RNF4, ACVR1C, AC006504.7, ZNF19,
RNU6-517P, RN7SL382P, PLRG1, SMAD9, EXOC3L4, POP5, ABTB3, SLC17A5, WAPL, ZNF260, SP140, KANTR, FAM110A, ST8SIA4, SLC44A4, UBQLN1, ALDOC, RPL7L1, AK4, ZNF415, KBTBD4, ENSG00000267408, INTS9, MT-TE, ENSG00000116957,
ENSG00000213386, ARHGEF3, ENSG00000250662, CHRM3, ENSG00000206417, AC004069.1, ENSG00000236354, HOXB6, AC008601.1, RPS21P1, RPL36AP46, ENSG00000235064, TIMP2, ING2-DT, HLF, MED13, ENSG00000225938, CFAP107, TMEM102, ENSG00000260828, AF235103.1, TNFAIP3, POLR2J3-UPK3BL2, HEATR3, ENSG00000264860,
TPSP1, SERPINB6, MIR6792, LRRC2, C9orf40, COLGALT1, LOC124902629, NEMF, FUT8, SPO11, AC025031.3, TMEM237, LINC02955, AC009163.7, ILDR1, GPR63, ITIH5, ENSG00000188646, ITSN2, MINDY3, ANKRD31, PBK, ACTR1A, HECW2-AS1, AGPS-DT,
PCSK6, TTC1, LINC02368, ASGR2, RN7SL753P, ENSG00000279262, COXFA4P3, ENSG00000259288, HNRNPH1, METTL17, NFYB, ENSG00000246877, LINC01969, AC116913.1, UBR7, AC009970.1, ALOX12B, NTAN1P3, LOC104613533, ENSG00000256725, ENSG00000281501, AP003064.1, ENSG00000243674, PPP1CA, GPATCH2,
LINC02470, MPST, MOV10, RN7SL508P, ENSG00000250282, AMER1, CHURC1, ING4, RNF43, AC138932.2, ENSG00000228755, AC079336.1, FUCA2, THAP12P8, IGLV3-7, MYO1C, AL358473.1, AC012456.1, FAM47E, CYB561A3, KCNJ9, OVOL2, PRR4, CXXC5, RHOXF1P2,
MTAP, IFIT2, ENSG00000224367, AC026124.1, C1orf174, MIR3131, FGF13, CD99P1, LBX2-AS1, CDCA3, CD36, CYP19A1, ENSG00000257094, MALRD1, AP001429.1, RNU7-174P, BTG3, ENSG00000236394, LINC01260, RNA5SP450, ENSG00000280158, ENSG00000260622, ZNF296, KCNH3, ALG3,
MTCO3P46, BCL9, NFYA, PRC1, NOCT, STN1, WDTC1, GPT, ENSG00000271547, ENSG00000158482, PSMB2, AC010976.1, RPL10P3, ZBTB43, SCAMP3, TRAJ55, SLC18B1, COMMD10, ZC3HAV1, CCDC152, ABRA, GAMTP2, ADAMTS7, AC004054.1, STAM,
AC064801.1, SSR3, BTBD9, BTD, NPHS1, PKHD1L1, ENSG00000272869, LINC02869, MCUR1-AS1, PM20D2, CYYR1-AS1, AC135371.1, AC016590.1, AL360014.1, FMO3, KLHDC7A, MARCHF11, TRIM39, ENSG00000258491, HMGXB3, ENSG00000229032, DDHD1, RN7SKP236, AL354892.1, SPTSSB,
AF131216.4, ZFP2, AL109811.2, ZNF473CR, CAMTA2, TEX44, SPEF2, AGRN, ATXN2, CDCA7P2, PVRIG, ENSG00000274356, LOC124905092, PDCD6IPP2, ENPP7P10, LINC02981, BX470209.2, PLLP, ENSG00000260641, TNFAIP2, SURF4, IER2, ABHD6, SNX5, RNU7-27P,
ENSG00000244541, GAU1, H2BC14, MTF2, GALC, TMEM260, DLST, RNASEH2B, SPRED3, TEKTL1, MIER2, AL121655.1, AC083801.2, CD101-AS1, DESI1, AC104564.3, SFTA3, ZBTB1, XIST, ENSG00000282933, ENSG00000199640, KCNMA1, IFFO2, ADSS1, CENPS,
RPS12P9, MASTL, ENSG00000226007, ZNF708, ENSG00000235594, ENSG00000239995, TMC2, RN7SKP117, TNFSF15, ENSG00000256748, DNAH17, ATXN10, PPM1J, ENSG00000234026, RPS19, BCKDHB, ENSG00000251440, NCAPG, ALOX15B, AL691420.1, AC005703.4, SLC25A10, CLDN12, LINC01443, LOC101927727,
AC022196.1, PSME4, LUC7L, RPUSD3, ZDHHC8BP, LOC101928782, USP6, ENSG00000270897, LOC124902828, AC068594.1, PDZD4, ENSG00000224637, MIR3609, MLLT6, CD4, AC099524.1, AL390961.1, SLC24A4, PPM1L, IQGAP3, FBLN7, LOC124900366, HNF4A, AQP5, BPIFB4,
BRI3BPP1, ADAMTS12, C19orf84, MED31, ENSG00000260282, UNC119, CCDC73, OR1J1, ARID4B, INMT, FZD10-AS1, TMEM210, GTF3C2, PRKCZ-AS1, PRRT3, YAP1-DT, AC079328.2, TMEM107, AL356580.1, ZNF556, LAPTM4A, TMPRSS11B, MAN1A2, TANGO6, ETV3L,
IL1RAPL1, SLC49A4, TMPOP2, HLA-DPB2, PITPNA, FBF1, MTRES1, ENSG00000234922, FZD4-DT, ENSG00000280233, TREM1, ATP10A, MIR7850, TCEA1, DNAJB9, ZNF816, SLC25A30, TRDMT1, AP3D1, RPL21P128, MIR4795, LDLR, TSPAN9, SP4, RPS7P4,
THAP4, TPR, SLC9A3-OT1, SCGB2B2, KDM1B, SNORD3J, AC009505.1, AL353803.2, ENSG00000228998, PUM2, RNY4P27, ENSG00000267648, CIAO1, AL031123.2, H4C8, ALG10B, VAMP5, ENSG00000255992, FAM24B, ENSG00000265916, NR2C2, ENSG00000229204, LINC02716, PDXP-DT, OAS2,
ENSG00000234713, ENSG00000272894, GLT1D1, ENSG00000225807, RHOF, LINC01494, CDH13, YIPF2, ZNF33B, ENSG00000270607, ULK4, AC104985.1, SCN5A, ENSG00000201533, HBEGF, TXNIP, UGCG, CNTNAP1, TTC21B, ENSG00000255210, CIMAP3, STAB2, C6orf120, MIR4281, IGSF5,
ENSG00000213525, CES2, OTUB1, ENSG00000270859, DEFB135, RPS28P5, AC069287.2, ENSG00000254342, FAM162A, SEC23A, AC018616.1, LOC105370489, CFAP36, ENSG00000263731, AC131212.1, ENSG00000280154, RNU6-1080P, ENSG00000280850, SMG8, LINC01427, LINC00921, RAET1E, MDGA1, SOCS3, ZNF778,
LINC01350, AC108002.1, GGT6, TUFM, RN7SL598P, ENSG00000229409, LOC102723566, YIF1A, ENSG00000275645, RRP36, CDKL1, RMP24, BPIFA2, PRUNE2, SNX10, U6, MAGI1, LOC124902324, EXOSC8, C1QB, ZNFX1, TSFM, AC095032.2, LOC124903916, ACTA2-AS1,
LOC100419293, RAP2B, FAT1, LRIF1, ASNSD1, METTL5, MRPS27, ENSG00000280417, ANKRD45, ARMCX2, TMX2, AL133355.1, CRISPLD1, DEXI, LINC01391, GPR158, ENSG00000231655, LOC107984574, ENSG00000263551, MIR486-1, WSB1, UBL3, SEC11C, NELL2, PTCH1,
ENSG00000236908, NUP210, ENSG00000237042, ENSG00000223589, RNU6-1013P, NAALADL2, FGF4, RAB29, PTP4A1, ENSG00000253385, LDOC1, DIP2B, LINC01270, MPP2, UMPS, TRAJ25, AC006441.3, HCG4P8, ENSG00000229220, VTCN1, AC026992.1, AC113608.2, NAMPT-AS1, RAB3IL1, AC068792.1,
CHST7, HPDL, ENSG00000276105, RBM44, SERPINB5, MIR590, RPL7AP82, MRPS12, SCOC, TRMO, XKR4, RNF208, CEP112, ENSG00000270775, AC073316.1, CACYBP, PPIEL, UBE2F, AC128707.1, BOLA3-DT, AC138331.1, AL163974.1, YRDCP1, CD81, ENSG00000170919,
ENSG00000205424, LOC100419046, HMG20A, SLC2A11, NEUROD2, CPD, UCK2, RRP7BP, ENSG00000177855, ENSG00000254985, PAQR8, RBBP5, AC020658.4, VWA1, BRINP3, ENSG00000198211, DUS1L, ENSG00000223503, NR6A1, EID2B, LSM6, DAAM2-AS1, AC009487.3, SNRPD3, RNU6-155P,
ENSG00000261886, SLC27A2, IMPDH1P10, ENSG00000244199, CMTM3, ENSG00000234261, ABAT, P2RX4, GFRA2, XRCC5, SEM1, LOC101927344, LOC100419700, AF067845.4, ENSG00000274481, RRM2, TBCB, SMIM20, PCMTD1, KLF16, ENSG00000220908, ENSG00000224001, POGK, PDZK1, COQ10A,
PIP5K1A, ENSG00000282097, NTMT1, COMMD6, AC093523.1, TDRD5, CLDN4, ENSG00000244286, NEDD9, ENSG00000232757, ENSG00000271606, RPS2, ARV1, AC108482.1, BUD13-DT, PELP1-DT, SGSM2, DPY19L2P3, LINC01535, CCZ1B, DCAF5, AC007448.3, RXFP4, TRIM40, VPS33B,
RNU6-881P, CIP2A, MT1IP, AC009061.1, OPLAH, ZNF45, LOC105372441, ENSG00000230570, SRP72P2, ENSG00000234575, AC004917.1, DEDD2, SENP3, FAM193B, DENND3, ENSG00000258623, CTNNAL1, POLR3C, MADCAM1, POP4, ENSG00000204529, MIR329-1, AC122719.2, CALR3, SPECC1,
SH3GL3, GART, ENSG00000238138, ACACA, ENSG00000132832, NOS1, AL031593.1, STH, RAB27A, AC005618.3, SLC1A2-AS2, ENSG00000283590, DCAF12L2, CDH3, SETD5, PLCG1, MAFG, RAB11B-AS1, SYN1, CCDC125, SLC25A51P4, LOC124900536, GRSF1, AP1B1P2, HERPUD2,
HSPA1B, TOMM6P1, ENSG00000229946, NOP9, TRGV10, WSPAR, ENSG00000250938, CLASRP, ENSG00000260375, MSRB2, ENSG00000272721, RNU6-826P, IFT70A, PIGA, ADORA2A, OXNAD1, RN7SL743P, PAN2, ENSG00000242272, ZNF652, AL356310.1, DPH6, AL021578.1, ARHGDIG, DBX1,
ENSG00000251032, CLIC1, ZNF766, SNORA71E, HIPK1, CWC25, ENSG00000227728, AC015849.4, ONECUT1, LBH, ENSG00000275785, RNU6-433P, LINC01852, AC024592.1, ENSG00000227072, AC100830.2, AC009486.1, ENSG00000249679, S100B, OMP, ENSG00000280202, HASPIN, EIF3B, SHOX2, CLDN23,
C1R, MPHOSPH10P1, MAST4, SNORD115-31, ACSL6, SMIM29, DHX38, LRRC3B, DUSP1, RGS22, GSK3A, PABIR1, ENSG00000236343, AC092720.1, ENSG00000237672, PRX, LINC00466, ZNF575, TUBB1, ENSG00000280401, SLC6A7, LMOD3, ALG14, COX6A2, GSDMC,
MIDN, EDF1, FOXH1, ING1, INSYN2A, CDK8, HDGFL1, SCN7A, KRI1, GREM2, HPD, DNAAF6, LINC00601, KSR1, DTWD2, ENSG00000228928, STAP1, NR2C1, PPAN-P2RY11, RPL23AP97, MEF2D, SPDYC, HAPSTR1, PLD1, MTCO1P27,
RNA5SP334, IL5RA, MTG1, PGP, USP4, ENSG00000248999, GRK6, RPS11P5, KARS1, P2RX5, ROBO2, SLC9A6, AL121583.1, PHOSPHO2, ENSG00000279865, ENSG00000260992, ENSG00000227852, LOC124904640, TMEM274P, TEDDM1, IGLV1-36, PRPF3, ALCAM, ANAPC10, TMTC4,
RNU6-1028P, MPG, PCDHGA11, ZNF83, PPID, CCND3, MIR33A, LRRC73, QTRT2, ST20-MTHFS, ENSG00000250592, AC087311.2, SH3GLB2, SWSAP1, SYCP2L, ARHGAP42-AS1, ENSG00000233860, TGFA, CFAP95, ING5, LAMA1, CRADD-AS1, PRDM16, SPEF1, RNA5SP425,
GNPTAB, ENSG00000277907, SYNRG, LOC100419615, HYI-AS1, PDXP, AC004852.2, VPS35L, DELEC1, ARPIN, AP002433.1, TEX261, ENSG00000236779, CD320, TSLIG2, METTL4, CDHR1, ENSG00000257896, MLNR, NRSN1, OGT, ENSG00000236200, IGHVII-43-1, VPS50, TTC12-DT,
ZFAND4, AC026401.2, OLFML3, ENSG00000233099, RN7SL23P, SBF1, AMPD3, HPS1, ATP2A1, AC244100.2, CAPN9-AS1, ORC6, SBK2, ENSG00000261084, AP000347.2, LOC124902013, SART3, HNRNPA3P11, ENSG00000271013, ENSG00000270484, RPS2P33, PRMT2IP, VDAC1P13, ENSG00000228238, MMP11,
UCN2, ENSG00000219784, LOC105377134, ENSG00000278050, ENSG00000279593, ZNF8, AC008434.1, PTPRZ1, ME2, RBM5, FAM169BP, ENSG00000228446, CENPC, TXNDC15, NFIL3, FOS, AC010894.3, SYN2, TCP1, DOCK8, ENSG00000217825, ENSG00000237525, MRPL55, SNAP47, AC005529.1,
SNORA24, NANOS1, ENSG00000261459, HPS4, ENSG00000227195, USP15, PIK3CD-AS1, ENSG00000274344, RN7SKP103, ENSG00000255508, NCAPG2, HDAC3, TGM2, TFDP2, MTPN, ENSG00000228624, FKBP1C, SLITRK2, PIKFYVE, PPDPF, CHRM3-AS2, ECEL1P2, MIR548AK, HOXA9, CAPN1,
ACADM, FIBCD1, ENSG00000232480, ENSG00000218027, LINC01235, OVCH2, MIR5195, SMIM30, GCAWKR, ARL5AP3, CDCA7L, ENSG00000215734, AC010542.2, LINC02288, SEMA4D, AL589182.1, TSPY2, MPP4, GSX1, LINC01682, TMEM18, AC010335.1, CD44-DT, AK2P1, LOC101928893,
ENSG00000224333, LOC100652758, C8orf44, FBXO27, ENSG00000224680, SETD2, PRSS47P, RFXAP, MYSM1, MIAT, RPL23A, DCP1B, ENSG00000253841, MIR6726, ANKHD1-DT, ELMOD1, ENSG00000204429, CYS1, DAPL1, RPL3L, PPP4R1, SLIT1, ZNF254, AC113189.1, KRT18P54,
ENSG00000283023, KRT18P24, KLK1, CDK9, ENSG00000234658, ZFP92, ENSG00000226942, ANKRD49, LINC03143, SOCS7, IL17REL, MAGEA11, ATP5F1D, ENSG00000260576, ENSG00000244036, NXPE1, ENSG00000260342, AC032019.1, AC139100.1, AC142472.1, TAX1BP1, CXXC5-AS1, SHF, XDH, MED1,
ENSG00000221990, ENSG00000234076, LINC00506, LINC00467, ENSG00000273784, ENSG00000233047, SSPN, ENSG00000254699, PDGFA, ENSG00000223672, ENSG00000230910, VN1R103P, GATD1, WFDC1, KRAS, RN7SL728P, FAM111A-DT, SLC13A4, TACC2, FZD1, CDH4, ACADVL, AC087500.2, JARID2, SNORA75,
ITGB5, EP300, ARL5A, AKR7A2, KRT18P12, METTL25, IGSF21, Z82173.1, ENSG00000255513, MROH5, AC087521.1, VBP1, RAD52, H4C13, ZNF826P, TMPRSS6, ZNF660, PPP6R1, LAMB2, ALX1, AC025857.2, KITLG, GGTA1, SNORD25, ENSG00000240995,
ATP11A-AS1, PATL1, SMKR1, MPLKIP, CCZ1P1, ENSG00000215367, F2RL2, GPHRB, ZYX, FAM86C1P, AC006205.1, ATL1, ATP6AP1-DT, ZNF638, LINC01018, RBX1, DPP3, FARSA-AS1, TOP3A, RASGRF2, RNF103, HOXC4, SRPK2, SREBF1, SUPT16H,
TMEM164, ENSG00000277941, CARD8, RAPGEF3, ENSG00000280150, NDST3, MRPS24, PPHLN1, ENSG00000228236, SH3TC2, RASEF, AL139280.1, MIR5700, LOC124903567, GLRA1, ENSG00000273084, ARL13B, RPL17P36, FHIP1A-DT, AC027575.2, AC015468.3, SACK1B, PRAMEF31P, CCDC57, PNMA1,
ENSG00000270259, CHMP2A, AC084262.1, ENSG00000280571, MIR4479, AL137078.1, RSPRY1, EEF1DP7, ENSG00000280311, ST13P19, LINC00689, AC003688.2, DYNC1I2, ENSG00000253228, ENSG00000227919, TRAK1, PCDHB8, AC007036.2, TOP2B, NDUFAF5, LINC00680, RNA5SP146, ATP5MFP2, RHEB, RNFT2,
MIR5008, LOC105375556, MIR4470, MTRES1P1, INPP4A, CRABP1, FRMPD2, AP003419.3, CPED1, ENSG00000250995, ENSG00000254271, PTCD2, PLA2G4D, PCDHGA9, ENSG00000267348, EMC6, Y_RNA, ENSG00000277013, ENSG00000259132, PPP4R3A, NTNG1, LINC02314, TM9SF3, ENSG00000249012, KLF7

Factor: MYCN (MYCN proto-oncogene, bHLH transcription factor)
